Organism: Rattus norvegicus
Source: miEAA, miRWalk GO mature

microRNAs (2):
rno-miR-145-5p rno-miR-9a-5p

microRNA set: GO0045987 positive regulation of smooth muscle contraction
